Organism: Homo sapiens
Source: miEAA, miRBase Seed family mature

microRNAs (1):
hsa-miR-3160-5p

microRNA set: GCUUUCU
